Organism: Mus musculus
Source: MSigDB 2026.2.Mm, GO biological process

Members (107):
Klrk1, Cd47, Il1b, Tlr4, Tlr6, Cyb5r3, Sirpb1a, Ass1, Sod3, Ptger2, Nosip, Mtarc2, Ulbp1, Selenos, Por, Pik3cb, Apoe, Sirpb1c, Nos3, Sigmar1, Ppara, Slc7a2, Zc3h12a, Hsp90aa1, Nfatc3,
Tspo, Spr, Sod2, Clu, Chrna9, Insr, Icam1, Cpeb1, Ptgs2, Thap4, Sirpb1b, Clec7a, Ptx3, Prdx5, Khsrp, Asl, Sirpa, Ddah1, Gimap3, Igf1, Acp5, Rora, Ifng, Hsp90ab1, Akt2,
Crp, Cyp1a1, H2-M3, Oprm1, Ticam1, Cyp1b1, Cx3cr1, Smad3, Il4, Il10, Il6, Adnp, Mtarc1, Ptk2b, App, Slc7a6, Tlr5, Atp2b4, Cps1, Tlr2, Rock2, Gla, Ptgis, Itgb2, Klf2,
Hrh1, P2rx4, Esr1, Nos2, Gimap5, Arg2, Cyb5b, Mtor, Nos1, Aox1, Akt1, Rac1, Jak3, Tnf, Aif1, Agt, Cav1, Smpd3, Dnm2, Trpv1, Wdr35, Agxt2, Rgn, Cd36, Cygb,
Dynll1, Epor, Pkd2, Klf4, Jak2, Acvr2a, Npy

Gene list: GOBP_REACTIVE_NITROGEN_SPECIES_METABOLIC_PROCESS
reactive nitrogen species metabolic process
Exact source: GO:2001057
